# cellular_component

Organism: Saccharomyces cerevisiae S288C
Source: Gene Ontology annotations
Aspect: cellular component
Further genes annotated only to more specific terms: 5810
Evidence codes: ND no data

A location, relative to cellular compartments and structures, occupied by a macromolecular machine. There are three types of cellular components described in the gene ontology: (1) the cellular anatomical entity where a gene product carries out a molecular function (e.g., plasma membrane, cytoskeleton) or membrane-enclosed compartments (e.g., mitochondrion); (2) virion components, where viral proteins act, and (3) the stable macromolecular complexes of which gene product are parts (e.g., the clathrin complex).

Genes annotated directly: is active in, ND (1308):
AAD10, AAD14, AAD15, AAD3, AAD4, ABM1, ACF2, ACF4, ADH6, ADH7, AHK1, AHT1, AIM33, AIM6, ALK1, ALK2, AMD2, AMK1, API2, APQ13, ARO5, ARR2, ATG10, ATG41, AUA1,
BAG7, BDS1, BIO1, BIO6, BNS1, BOP2, BRP1, BSC1, BSC3, BSC4, BSC5, BUD19, BUD25, BUD26, BUD28, BUD30, CAL4, CIN1, CIN2, CLB6, CMI7, CMI8, CMR3, COM2, COQ21,
CRG1, CRT10, CTO1, DAK2, DCG1, DCN1, DDI2, DDI3, DFP1, DGR1, DGR2, DLT1, DMO1, DOG1, DPA10, DPC13, DPI35, DSD1, DSF1, DUS4, ECL1, ECM12, ECM13, ECM23, ECM8,
EDS1, EEB1, EMI1, ERC1, ERR1, ERR2, ESL1, ETP1, FLP1, FUB1, FUN19, FYV12, GAG1, GAT2, GAT3, GDI1, GFD2, GID11, GID12, GMC1, GPG1, GPN3, HEL1, HIM1, HMRA2,
HMS1, HRA1, HSP33, HSU1, HUB1, IAH1, ICS2, ICS3, ICT1, IKS1, IMA2, IMA4, IMA5, IMD1, IRC11, IRC13, IRC14, IRC16, IRC19, IRC2, IRC6, IRC9, ISC10, ISF1, ISR1,
ITT1, JHD1, JIP3, JIP4, JLP1, KDX1, KIN3, KIN82, LAF1, LCL1, LEE1, LIH1, MAK32, MAN2, MBB1, MBR1, MCO32, MET22, MGL2, MGP12, MIN10, MIN3, MIN9, MLO50, MNN14,
MNT4, MOH1, MOR1, MRK1, MSC3, MTC2, MTH1, MUM3, NGK1, NGL3, NIT1, NIT2, NPP1, OPI11, OPI6, OPI7, OPI8, OPI9, OYE3, PAC2, PAU11, PAU12, PAU13, PAU14, PAU18,
PAU19, PAU2, PAU3, PAU7, PAU8, PAU9, PBI1, PDE1, PDL32, PFS1, PKH3, PLP1, POA1, PPM1, PPS1, PPZ2, PRR2, PSY1, PTK1, PTM1, PUL4, Q0010, Q0017, Q0032, Q0092,
Q0142, Q0143, Q0144, Q0182, Q0297, RBH1, RBH2, RCF3, RCK1, RDS1, RDT1, RIM13, RKM2, RKM5, RNA170, RRT1, RRT13, RRT15, RRT16, RRT7, RUF20, RUF21, RUF22, RUF23, RUF5-1,
RUF5-2, SAP190, SDD1, SDL1, SDT1, SET4, SET6, SFM1, SIA1, SLM6, SLO1, SNO2, SNO3, SNO4, SNZ2, SNZ3, SOR1, SOR2, SPG4, SPG5, SPO23, SPS100, SPS18, SRY1, SSK22,
STB6, TDA8, THI11, THI12, THI22, THI5, TMA64, TRE2, TRM2, TYW3, UBC12, UBC5, UBP11, UBP13, UGX2, ULA1, UTR5, VPR1, VPS61, VPS63, VPS65, VPS69, VRL1, YAL004W, YAL016C-A,
YAL016C-B, YAL019W-A, YAL026C-A, YAL031W-A, YAL034C-B, YAL037C-A, YAL037C-B, YAL037W, YAL042C-A, YAL045C, YAL047W-A, YAL056C-A, YAL059C-A, YAL063C-A, YAL064W, YAL065C, YAL066W, YAL067W-A, YAL068W-A, YAL069W, YAR019W-A, YAR030C, YAR047C, YAR053W, YAR060C,
YAR064W, YAR066W, YAR068W, YAR069C, YAR070C, YAR075W, YBL006W-A, YBL008W-A, YBL012C, YBL036C, YBL039C-A, YBL044W, YBL053W, YBL062W, YBL065W, YBL068W-A, YBL070C, YBL071C, YBL071C-B, YBL073W, YBL077W, YBL081W, YBL083C, YBL094C, YBL096C,
YBL100W-C, YBL107W-A, YBL108W, YBL109W, YBL112C, YBL113C, YBL113W-A, YBR012C, YBR027C, YBR032W, YBR051W, YBR053C, YBR056C-B, YBR062C, YBR064W, YBR076C-A, YBR089W, YBR099C, YBR103C-A, YBR109W-A, YBR113W, YBR116C, YBR121C-A, YBR124W, YBR126W-B,
YBR131C-A, YBR134W, YBR141W-A, YBR144C, YBR174C, YBR178W, YBR182C-A, YBR184W, YBR190W, YBR191W-A, YBR196C-B, YBR200W-A, YBR206W, YBR209W, YBR219C, YBR220C, YBR221W-A, YBR223W-A, YBR224W, YBR225W, YBR226C, YBR232C, YBR259W, YBR277C, YBR284W,
YBR292C, YBR298C-A, YBR300C, YCL001W-A, YCL001W-B, YCL007C, YCL012C, YCL022C, YCL023C, YCL041C, YCL046W, YCL065W, YCL068C, YCL076W, YCR001W, YCR006C, YCR013C, YCR018C-A, YCR022C, YCR025C, YCR038W-A, YCR041W, YCR045W-A, YCR047W-A, YCR049C,
YCR050C, YCR064C, YCR081C-A, YCR085W, YCR087W, YCR095W-A, YCR097W-A, YCR099C, YCR102C, YCR102W-A, YCR108C, YDL007C-A, YDL011C, YDL016C, YDL023C, YDL025W-A, YDL026W, YDL032W, YDL034W, YDL041W, YDL050C, YDL057W, YDL062W, YDL068W, YDL071C,
YDL086C-A, YDL094C, YDL109C, YDL114W, YDL114W-A, YDL118W, YDL152W, YDL158C, YDL159C-B, YDL159W-A, YDL162C, YDL163W, YDL172C, YDL177C, YDL185C-A, YDL186W, YDL187C, YDL196W, YDL221W, YDL228C, YDL240C-A, YDL242W, YDL247W-A, YDR003W-A, YDR008C,
YDR010C, YDR015C, YDR029W, YDR042C, YDR048C, YDR053W, YDR094W, YDR095C, YDR102C, YDR109C, YDR114C, YDR118W-A, YDR133C, YDR149C, YDR154C, YDR157W, YDR169C-A, YDR182W-A, YDR183C-A, YDR187C, YDR193W, YDR194W-A, YDR199W, YDR203W, YDR209C,
YDR215C, YDR220C, YDR230W, YDR246W-A, YDR249C, YDR250C, YDR269C, YDR271C, YDR274C, YDR278C, YDR290W, YDR320W-B, YDR327W, YDR338C, YDR340W, YDR344C, YDR354C-A, YDR355C, YDR371C-A, YDR396W, YDR401W, YDR406W-A, YDR413C, YDR417C, YDR426C,
YDR431W, YDR433W, YDR442W, YDR445C, YDR455C, YDR464C-A, YDR467C, YDR491C, YDR509W, YDR510C-A, YDR521W, YDR524C-A, YDR524W-C, YDR526C, YDR535C, YDR537C, YDR541C, YDR543C, YDR544C, YDR545C-A, YEF1, YEL008C-A, YEL008W, YEL009C-A, YEL010W,
YEL014C, YEL018C-A, YEL020C-B, YEL023C, YEL028W, YEL030C-A, YEL032C-A, YEL034C-A, YEL045C, YEL050W-A, YEL053W-A, YEL073C, YEL074W, YEL075C, YEL075W-A, YEL076C, YEL076C-A, YEL077C, YEL077W-A, YER006C-A, YER010C, YER023C-A, YER046W-A, YER066C-A, YER067C-A,
YER068C-A, YER076W-A, YER078W-A, YER079C-A, YER084W, YER084W-A, YER087C-A, YER088C-A, YER088W-B, YER090C-A, YER091C-A, YER097W, YER107W-A, YER119C-A, YER121W, YER133W-A, YER135C, YER137C, YER137W-A, YER138W-A, YER145C-A, YER147C-A, YER148W-A, YER152W-A, YER158C,
YER158W-A, YER165C-A, YER172C-A, YER175W-A, YER186C, YER187W, YER188C-A, YER188W, YER189W, YER190C-A, YER190C-B, YFH7, YFL012W, YFL012W-A, YFL013W-A, YFL015C, YFL015W-A, YFL019C, YFL021C-A, YFL031C-A, YFL032W, YFL041W-A, YFL063W, YFL064C, YFL065C,
YFL067W, YFR009W-A, YFR010W-A, YFR012W-A, YFR034W-A, YFR035C, YFR036W-A, YFR052C-A, YFR054C, YFR056C, YFR057W, YFS1, YGK3, YGL006W-A, YGL007C-A, YGL014C-A, YGL024W, YGL034C, YGL041C, YGL042C, YGL052W, YGL063C-A, YGL069C, YGL072C, YGL074C,
YGL081W, YGL088W, YGL102C, YGL109W, YGL118C, YGL123C-A, YGL132W, YGL149W, YGL152C, YGL159W, YGL165C, YGL176C, YGL177W, YGL182C, YGL188C, YGL188C-A, YGL193C, YGL199C, YGL214W, YGL217C, YGL218W, YGL235W, YGL239C, YGL258W-A, YGL260W,
YGL262W, YGR011W, YGR018C, YGR022C, YGR025W, YGR035C, YGR035W-A, YGR039W, YGR045C, YGR050C, YGR051C, YGR064W, YGR067C, YGR068W-A, YGR069W, YGR073C, YGR079W, YGR107W, YGR114C, YGR115C, YGR121W-A, YGR122C-A, YGR137W, YGR139W, YGR146C-A,
YGR153W, YGR160W, YGR161W-C, YGR164W, YGR174W-A, YGR176W, YGR182C, YGR190C, YGR201C, YGR204C-A, YGR219W, YGR226C, YGR228W, YGR240C-A, YGR242W, YGR259C, YGR265W, YGR269W, YGR270C-A, YGR273C, YGR291C, YGR293C, YGR296C-A, YGR296C-B, YHL002C-A,
YHL005C, YHL006W-A, YHL015W-A, YHL019W-A, YHL030W-A, YHL034W-A, YHL037C, YHL041W, YHL046W-A, YHL049C, YHL050C, YHL050W-A, YHR007C-A, YHR020W, YHR022C, YHR022C-A, YHR028W-A, YHR032C-A, YHR032W-A, YHR049C-A, YHR050W-A, YHR052W-A, YHR054C, YHR054W-A, YHR056W-A,
YHR063W-A, YHR069C-A, YHR070C-A, YHR071C-A, YHR073C-B, YHR073W-A, YHR078W, YHR086W-A, YHR095W, YHR125W, YHR130C, YHR131W-A, YHR137C-A, YHR138C, YHR139C-A, YHR145C, YHR165W-A, YHR180C-B, YHR180W, YHR180W-A, YHR182C-A, YHR193C-A, YHR210C, YHR212C, YHR213W,
YHR213W-B, YHR214C-D, YHR214W, YHR214W-A, YHR217C, YHR218W, YHR218W-A, YHR219C-A, YHR219W, YIL012W, YIL014C-A, YIL020C-A, YIL021C-A, YIL025C, YIL028W, YIL029W-A, YIL030W-A, YIL032C, YIL046W-A, YIL047C-A, YIL054W, YIL058W, YIL059C, YIL066W-A, YIL068W-A,
YIL071W-A, YIL086C, YIL100C-A, YIL100W, YIL102C, YIL105W-A, YIL115W-A, YIL141W, YIL142C-A, YIL156W-A, YIL163C, YIL165C, YIL171W-A, YIL177C, YIL177W-A, YIM2, YIR016W, YIR017W-A, YIR018C-A, YIR020C-B, YIR020W-A, YIR021W-A, YIR023C-A, YIR030W-A, YIR036W-A,
YIR040C, YIR042C, YIR043C, YJL007C, YJL009W, YJL015C, YJL020W-A, YJL022W, YJL026C-A, YJL027C, YJL028W, YJL032W, YJL047C-A, YJL052C-A, YJL064W, YJL067W, YJL077W-A, YJL077W-B, YJL086C, YJL107C, YJL118W, YJL119C, YJL120W, YJL127W-A, YJL135W,
YJL136W-A, YJL150W, YJL152W, YJL156W-A, YJL169W, YJL175W, YJL182C, YJL193W, YJL195C, YJL197C-A, YJL202C, YJL206C, YJL211C, YJL213W, YJL215C, YJL220W, YJL222W-A, YJL222W-B, YJL225C, YJL225W-A, YJR018W, YJR020W, YJR023C, YJR037W, YJR038C,
YJR071W, YJR079W, YJR087W, YJR107C-A, YJR114W, YJR115W, YJR128W, YJR140W-A, YJR142W, YJR146W, YJR151W-A, YJR157W, YJR162C, YKL030W, YKL031W, YKL033W-A, YKL036C, YKL053W, YKL066W, YKL068W-A, YKL083W, YKL096C-B, YKL097C, YKL100W-A, YKL102C,
YKL106C-A, YKL111C, YKL115C, YKL118W, YKL123W, YKL131W, YKL136W, YKL145W-A, YKL147C, YKL153W, YKL156C-A, YKL162C-A, YKL165C-A, YKL169C, YKL177W, YKL183C-A, YKL202W, YKL223W, YKL225W, YKR012C, YKR015C, YKR032W, YKR033C, YKR040C, YKR047W,
YKR073C, YKR075W-A, YLL006W-A, YLL019W-A, YLL020C, YLL037W, YLL044W, YLL047W, YLL053C, YLL054C, YLL059C, YLL065W, YLL066C, YLL066W-A, YLL066W-B, YLL067C, YLL067W-A, YLR012C, YLR030W, YLR031W, YLR036C, YLR041W, YLR076C, YLR101C, YLR111W,
YLR112W, YLR120W-A, YLR122C, YLR123C, YLR124W, YLR125W, YLR140W, YLR146W-A, YLR149C-A, YLR152C, YLR154C-G, YLR154C-H, YLR154W-A, YLR154W-B, YLR154W-E, YLR154W-F, YLR156C-A, YLR156W, YLR157C-C, YLR157W-D, YLR157W-E, YLR159C-A, YLR159W, YLR161W, YLR162W,
YLR163W-A, YLR169W, YLR171W, YLR184W, YLR198C, YLR202C, YLR217W, YLR222C-A, YLR230W, YLR232W, YLR235C, YLR236C, YLR252W, YLR255C, YLR264C-A, YLR269C, YLR279W, YLR280C, YLR282C, YLR285C-A, YLR286W-A, YLR294C, YLR296W, YLR299C-A, YLR302C,
YLR317W, YLR334C, YLR339C, YLR342W-A, YLR347W-A, YLR349W, YLR358C, YLR361C-A, YLR364C-A, YLR365W, YLR366W, YLR374C, YLR379W, YLR399W-A, YLR400W, YLR402W, YLR412C-A, YLR415C, YLR416C, YLR428C, YLR434C, YLR437C-A, YLR444C, YLR456W, YLR458W,
YLR460C, YLR462W, YLR463C, YLR464W, YLR466C-A, YLR466C-B, YLR467C-A, YML003W, YML009C-A, YML009W-B, YML012C-A, YML031C-A, YML034C-A, YML047W-A, YML054C-A, YML057C-A, YML083C, YML084W, YML089C, YML090W, YML094C-A, YML099W-A, YML100W-A, YML101C-A, YML116W-A,
YML122C, YML133W-A, YML133W-B, YMR001C-A, YMR007W, YMR013C-A, YMR013W-A, YMR030W-A, YMR031W-A, YMR046W-A, YMR052C-A, YMR057C, YMR075C-A, YMR082C, YMR084W, YMR085W, YMR086C-A, YMR103C, YMR105W-A, YMR119W-A, YMR122C, YMR135W-A, YMR141C, YMR141W-A, YMR153C-A,
YMR158W-B, YMR172C-A, YMR173W-A, YMR175W-A, YMR181C, YMR187C, YMR193C-A, YMR194C-A, YMR206W, YMR209C, YMR230W-A, YMR242W-A, YMR245W, YMR254C, YMR262W, YMR265C, YMR272W-A, YMR290W-A, YMR294W-A, YMR304C-A, YMR306C-A, YMR307C-A, YMR315W-A, YMR316C-B, YMR317W,
YMR320W, YMR321C, YMR324C, YMR326C, YNL011C, YNL013C, YNL017C, YNL028W, YNL033W, YNL034W, YNL042W-B, YNL043C, YNL057W, YNL067W-A, YNL067W-B, YNL089C, YNL092W, YNL097W-A, YNL103W-A, YNL109W, YNL114C, YNL120C, YNL140C, YNL143C, YNL144W-A,
YNL150W, YNL165W, YNL170W, YNL171C, YNL174W, YNL179C, YNL184C, YNL193W, YNL198C, YNL203C, YNL205C, YNL226W, YNL228W, YNL235C, YNL266W, YNL276C, YNL277W-A, YNL285W, YNL296W, YNL303W, YNL319W, YNL324W, YNL337W, YNL338W, YNL339W-A,
YNL339W-B, YNR001W-A, YNR003W-A, YNR005C, YNR025C, YNR042W, YNR064C, YNR068C, YNR071C, YNR075C-A, YNR077C, YOL013W-A, YOL013W-B, YOL014W, YOL019W-A, YOL024W, YOL029C, YOL035C, YOL036W, YOL037C, YOL038C-A, YOL046C, YOL050C, YOL083C-A, YOL085C,
YOL085W-A, YOL097W-A, YOL099C, YOL106W, YOL118C, YOL131W, YOL134C, YOL150C, YOL153C, YOL155W-A, YOL160W, YOL164W-A, YOL166C, YOL166W-A, YOR008C-A, YOR008W-B, YOR011W-A, YOR012W, YOR015W, YOR019W, YOR024W, YOR029W, YOR034C-A, YOR041C, YOR050C,
YOR053W, YOR055W, YOR072W, YOR072W-A, YOR072W-B, YOR073W-A, YOR082C, YOR097C, YOR102W, YOR105W, YOR108C-A, YOR111W, YOR121C, YOR139C, YOR146W, YOR161C-C, YOR161W-A, YOR161W-B, YOR169C, YOR170W, YOR186C-A, YOR186W, YOR192C-C, YOR199W, YOR200W,
YOR203W, YOR218C, YOR225W, YOR231C-A, YOR248W, YOR263C, YOR268C, YOR277C, YOR282W, YOR293C-A, YOR300W, YOR309C, YOR314W, YOR314W-A, YOR316C-A, YOR318C, YOR325W, YOR329W-A, YOR331C, YOR333C, YOR335W-A, YOR338W, YOR343C, YOR345C, YOR364W,
YOR365C, YOR366W, YOR376W-A, YOR379C, YOR381W-A, YOR387C, YOR389W, YOR392W, YOR394C-A, YOR396C-A, YPL025C, YPL035C, YPL038W-A, YPL039W, YPL044C, YPL062W, YPL073C, YPL077C, YPL080C, YPL102C, YPL113C, YPL114W, YPL119C-A, YPL135C-A, YPL136W,
YPL142C, YPL152W-A, YPL182C, YPL185W, YPL197C, YPL205C, YPL216W, YPL222C-A, YPL238C, YPL250W-A, YPL251W, YPL257W, YPL261C, YPL278C, YPL283W-A, YPL283W-B, YPR002C-A, YPR012W, YPR014C, YPR015C, YPR016W-A, YPR039W, YPR050C, YPR053C, YPR059C,
YPR064W, YPR074W-A, YPR076W, YPR077C, YPR078C, YPR084W, YPR089W, YPR092W, YPR096C, YPR108W-A, YPR123C, YPR126C, YPR130C, YPR136C, YPR142C, YPR145C-A, YPR150W, YPR160C-A, YPR160W-A, YPR169W-A, YPR170C, YPR170W-A, YPR170W-B, YPR177C, YPR195C,
YPR196W, YPR197C, YPR202W, YPR203W, YPR204C-A, YPR204W, YPS5, YRF1-8

Identifier: GO:0005575
Synonyms: cell or subcellular entity; cellular component
Child terms with annotated genes: protein-containing complex (2350); cellular anatomical structure (6319)
